Organism: Homo sapiens
Source: CellMarker 2.0
Tissue: Lung
Condition: normal

Marker genes (2):
- CD28 (CD28 molecule): experiment (PMID 33867312)
- CD45RO: experiment (PMID 31511069)

Cell type: Effector memory T cell, Lung
Cell Ontology: CL:0000813
Papers: Late-differentiated effector neoantigen-specific CD8+ T cells are enriched in peripheral blood of non-small cell lung carcinoma patients responding to atezolizumab treatment. Journal for immunotherapy of cancer 2019 (PMID 31511069) | Evidence of the pathogenic HERV-W envelope expression in T lymphocytes in association with the respiratory outcome of COVID-19 patients. EBioMedicine 2021 (PMID 33867312)
